Organism: Homo sapiens
Source: Harmonizome dataset GAD Gene-Disease Associations
Set type: disease
Association: gene-disease associations curated from genetic association studies
Measurement: genetic association by data aggregation from genome-wide association and other genetic association studies

Genes (5):
- ADARB2 (adenosine deaminase RNA specific B2 (inactive))
- WWOX (WW domain containing oxidoreductase)
- WDR64 (WD repeat domain 64)
- KDM4C (lysine demethylase 4C)
- KIAA0319 (KIAA0319)

Gene list: response to radiation
Any process that results in a change in state or activity of a cell or an organism (in terms of movement, secretion, enzyme production, gene expression, etc.) as a result of an electromagnetic radiation stimulus. Electromagnetic radiation is a propagating wave in space with electric and magnetic components. These components oscillate at right angles to each other and to the direction of propagation. (Gene Ontology, GO_0009314)
